# cohesin loader activity

Organism: Danio rerio
Source: Gene Ontology annotations
Aspect: molecular function
Evidence codes: IEA electronic annotation

Facilitating a conformational change to load a cohesin complex around sister chromatids.

Genes annotated directly (2):
- nipblb (NIPBL cohesin loading factor b): enables, IEA
- nipbla (NIPBL cohesin loading factor a): enables, IEA

Identifier: GO:0061775
Synonyms: cohesin loading activity
Parent terms: is a catalytic activity, acting on DNA
